# Diamond-Blackfan anemia 10

Organism: Caenorhabditis elegans
Source: Alliance of Genome Resources disease annotations
Evidence codes: IEA electronic annotation

A Diamond-Blackfan anemia that has material basis in heterozygous mutation in the RPS26 gene on chromosome 12q13.2.

Associated genes (1):
- rps-26 (Small ribosomal subunit protein eS26): implicated via orthology, IEA based on RPS26 (Hsa)

Identifier: DOID:0111888
Synonyms: DBA10; RPS26-RELATED CONDITION; RPS26-related Diamond-Blackfan anemia
Parent terms: is a autosomal dominant disease; is a Diamond-Blackfan anemia
